abnormal thoracic duct morphology
Mus musculus, Mouse Genome Informatics, Mammalian Phenotype annotations of single-gene genotypes

any structural anomaly in the largest collecting lymph vessel in the body, beginning at the cisterna chyli at about the level of the second lumbar vertebra, and drains into the systemic (blood) circulation at the left brachiocephalic vein between the left subclavian and left internal jugular veins

Identifier: MP:0004107
Synonyms: abnormal alimentary duct morphology; abnormal chyliferous duct morphology; abnormal ductus thoracicus morphology; abnormal left lymphatic duct morphology; abnormal Pecquet duct morphology; abnormal Van Hoorne's canal morphology
Parent terms: is a abnormal lymphatic vessel morphology

Genes whose perturbation gives this phenotype (1):
- Foxc2 (forkhead box C2): Foxc2<tm1Miu>/Foxc2<+> PMID:12719382
